# beta-N-acetylhexosaminidase activity

Organism: Candida albicans SC5314
Source: Gene Ontology annotations
Aspect: molecular function
Evidence codes: IDA direct assay; IEA electronic annotation; IMP mutant phenotype

Catalysis of the hydrolysis of terminal non-reducing N-acetyl-D-hexosamine residues in N-acetyl-beta-D-hexosaminides.

Genes annotated directly (1):
- HEX1 (Hex1p): enables, IDA PMID:8169213; IMP PMID:11376040; IEA

Identifier: GO:0004563
Parent terms: is a hexosaminidase activity
Child terms with annotated genes: beta-N-acetylglucosaminidase activity (1)
